Gene set: PMC1234333__F7
Species: Homo sapiens
Database: Harmonizome dataset PFOCR Pathway Figure Associations 2024
Description: Knockdown of Smad4 affects only a subset of TGF-Beta-regulated target genes and functions (Pathway Figure Optical Character Recognition, )
Study: PMC1234333
Link: https://pfocr.wikipathways.org/figures/PMC1234333__F7.html
Set type: pathway
Association: protein-pathway associations extracted from figures in published literature
Measurement: association by literature curation

Genes (16):
- SNAI2 (snail family transcriptional repressor 2)
- JUNB (JunB proto-oncogene, AP-1 transcription factor subunit)
- HES1 (hes family bHLH transcription factor 1)
- RUNX1 (RUNX family transcription factor 1)
- ADAM19 (ADAM metallopeptidase domain 19)
- NET1 (neuroepithelial cell transforming 1)
- GATA3 (GATA binding protein 3)
- SOX4 (SRY-box transcription factor 4)
- SMURF1 (SMAD specific E3 ubiquitin protein ligase 1)
- ELK3 (ETS transcription factor ELK3)
- AKAP12 (A-kinase anchoring protein 12)
- CITED2 (Cbp/p300 interacting transactivator with ED-rich tail 2)
- SMAD4 (SMAD family member 4)
- ITGB6 (integrin subunit beta 6)
- DLX2 (distal-less homeobox 2)
- GADD45B (growth arrest and DNA damage inducible beta)
